Set: NOS2
Organism: Homo sapiens
Source: Harmonizome dataset MSigDB Cancer Gene Co-expression Modules
Set type: co-expressed gene
Association: gene-gene associations by co-expression of genes across collections of microarray samples
Measurement: gene expression by microarray or RNA-seq
nitric oxide synthase 2, inducible. Nitric oxide is a reactive free radical which acts as a biologic mediator in several processes, including neurotransmission and antimicrobial and antitumoral activities. This gene encodes a nitric oxide synthase which is expressed in liver and is inducible by a combination of lipopolysaccharide and certain cytokines. Three related pseudogenes are located within the Smith-Magenis syndrome region on chromosome 17. [provided by RefSeq, Jul 2008] (NCBI Entrez Gene Database, 4843)
Link: http://www.broadinstitute.org/gsea/msigdb/cards/MORF_NOS2A

Genes (290):
ABCB1, ABCB10, ABCB9, ABCC8, ABO, ADAM20, ADAMTSL3, ADCY3, ADCYAP1, AFF2, AKAP3, AMMECR1, AOC4P, AQP5, AQP7, ARFGEF2, ARL3, ATF2, ATP10B, ATP2B2, ATP4B, ATP6V0A2, ATP8A2, ATP8B1, ATXN3,
B4GALT6, BARX2, BCL2, BCL2L11, BMP10, BNIP1, BRCA1, BRD4, BRINP3, C1orf216, CADM4, CALN1, CAMK2G, CAMK4, CASP10, CCR3, CD3E, CD6, CDC73, CELA2B, CEP162, CFH, CHST1, CLOCK, CMKLR2,
COL19A1, COL8A1, COLGALT2, COLQ, COX6A2, CPB2, CPZ, CRHR1, CTRL, CYP11A1, CYP2D6, CYP2E1, CYP4F2, DAPK2, DBT, DDI2, DGCR5, DKFZP434C153, DNAJC16, DPT, DRC3, EDIL3, ELAVL2, ELL2, EPHB2,
ERC1, ERCC4, ESR1, EXOC4, FAM153B, FAS, FGF18, FIG4, FLJ16124, FLT1, FNTB, FOSL1, FRYL, FSHR, FUT6, FZD5, GABRB2, GCM1, GHRHR, GJB5, GLE1, GNG4, GPATCH8, GPR15, GPR171,
GPR18, GPR19, GRIK1, GRIK5, GRIP2, H3C6, HABP4, HCRTR2, HNF1A, HOXD4, HTR1B, HTR1E, HTR3A, HTR4, HTR7, IFNA14, IGKV7-3, IL11RA, IL13, IL16, IL4, IL7, IPO9, ITIH3, ITIH4,
IVL, JADE3, JRK, JRKL, KANK3, KCNA5, KLHL18, KLRC4, KRR1, KRT1, KRT2, KRT33A, KRT33B, KRT86, LECT2, LILRA1, LILRA4, LPGAT1, LTBP4, MAGEA8, MAGEA9, MAGI1, MAP2, MC2R, MC5R,
MDM2, MFN1, MGA, MINDY2, MLLT10, MLN, MON2, MPZL1, MPZL2, MSH3, MSL3, MSX1, MYH2, MYO9B, MYOZ3, MYT1, NCKIPSD, NEB, NF1, NFX1, NOS2, NPFF, NR1I2, NR2F1, NR3C2,
NRTN, NTNG2, NXPE3, OPRL1, OR2B6, P2RY10, PART1, PAX6, PAX7, PAX9, PAXIP1, PCM1, PDE4D, PDE6A, PGM3, PHF10, PHLDB1, PHOX2B, PIGB, PIK3C2A, PIK3CB, PLEKHB1, PLPPR4, PLXNA3, POFUT2,
POLR1HASP, POLR2K, POU6F1, POU6F2, PPP1R12B, PPP1R1A, PPP2R5B, PRPS1L1, PSD, PSG1, PTPRS, PVR, RAD51D, RB1CC1, RBMXL1, RNF24, RORB, RPS6KA5, RREB1, RUNX1, RUNX2, RXRG, RYR3, S100A5, SCAPER,
SERPINA4, SIM2, SIX3, SIX6, SLC13A2, SLC15A1, SLC16A5, SLC17A1, SLC17A3, SLC18A1, SLC22A6, SLC2A1, SLC30A3, SLC33A1, SLC46A3, SLC4A3, SLC6A11, SLC6A2, SOAT2, SOCS6, SPA17, SPAG11B, SRPK3, STAC, STARD5,
STK17A, SULT2B1, SULT4A1, SUPT3H, SYNJ2, SYT5, TACC2, TANC2, TBC1D22A, TBX19, TBX5, TBXT, TENM4, TFDP2, TGFBR1, TIE1, TMEM11, TMEM26, TNFRSF25, TNIK, TNK1, TRIM24, TRIO, TSSK2, TTTY1,
UBE4B, USP20, WBP4, WT1, ZBTB14, ZBTB40, ZNF132, ZNF133, ZNF134, ZNF157, ZNF200, ZNF202, ZNF500, ZNF592, ZSCAN26
